Organism: Rattus norvegicus
Source: Gene Ontology annotations
Aspect: biological process
Evidence codes: IEA electronic annotation; ISO sequence orthology; ISS sequence or structural similarity

Genes annotated directly (1):
- Mttp (microsomal triglyceride transfer protein): involved in, ISS; IEA; ISO

Further genes annotated to more specific terms (21):
Abca1 Abca7 Acsl3 Apoa1 Apoa2 Apob Apoe Apom Arf1 Cd36 Cd36l1 Ces1d Cideb Dgat1 Fabp1 Fech LOC134486712 Lpcat3 Mfsd2a Soat1 Soat2

GO term: plasma lipoprotein particle assembly
The non-covalent aggregation and arrangement of proteins and lipids to form a plasma lipoprotein particle.
Identifier: GO:0034377
Parent terms: is a protein-lipid complex assembly; is a plasma lipoprotein particle organization; part of regulation of plasma lipoprotein particle levels
Child terms with annotated genes: chylomicron assembly (5); very-low-density lipoprotein particle assembly (11); high-density lipoprotein particle assembly (6)
